Organism: Mus musculus
Source: miEAA, GO Annotations indirect mature

microRNAs (198):
mmu-let-7a-5p, mmu-let-7b-5p, mmu-let-7c-5p, mmu-miR-10a-5p, mmu-miR-10b-5p, mmu-miR-1192, mmu-miR-1195, mmu-miR-1198-5p, mmu-miR-1199-5p, mmu-miR-124-3p, mmu-miR-125b-5p, mmu-miR-1264-3p, mmu-miR-128-3p, mmu-miR-129-1-3p, mmu-miR-129-2-3p, mmu-miR-129-5p, mmu-miR-133a-5p, mmu-miR-136-5p, mmu-miR-139-5p, mmu-miR-149-5p, mmu-miR-150-5p, mmu-miR-155-5p, mmu-miR-15a-5p, mmu-miR-15b-5p, mmu-miR-16-5p,
mmu-miR-17-5p, mmu-miR-181a-5p, mmu-miR-1843b-5p, mmu-miR-185-5p, mmu-miR-188-5p, mmu-miR-1894-3p, mmu-miR-1896, mmu-miR-1907, mmu-miR-190a-5p, mmu-miR-1931, mmu-miR-194-5p, mmu-miR-1949, mmu-miR-1952, mmu-miR-1955-3p, mmu-miR-195a-5p, mmu-miR-199b-3p, mmu-miR-19a-3p, mmu-miR-19b-3p, mmu-miR-1a-3p, mmu-miR-1b-5p, mmu-miR-200b-3p, mmu-miR-204-5p, mmu-miR-205-5p, mmu-miR-208a-5p, mmu-miR-211-5p,
mmu-miR-212-5p, mmu-miR-214-3p, mmu-miR-216b-5p, mmu-miR-223-3p, mmu-miR-23a-3p, mmu-miR-23b-3p, mmu-miR-24-3p, mmu-miR-26a-5p, mmu-miR-26b-5p, mmu-miR-27a-3p, mmu-miR-27b-3p, mmu-miR-290a-5p, mmu-miR-291a-3p, mmu-miR-292a-5p, mmu-miR-294-3p, mmu-miR-295-3p, mmu-miR-297a-5p, mmu-miR-297b-3p, mmu-miR-298-5p, mmu-miR-29a-3p, mmu-miR-301b-3p, mmu-miR-302a-3p, mmu-miR-302b-3p, mmu-miR-302d-3p, mmu-miR-3058-5p,
mmu-miR-3060-3p, mmu-miR-3064-5p, mmu-miR-3065-5p, mmu-miR-3073a-5p, mmu-miR-3074-2-3p, mmu-miR-3074-5p, mmu-miR-3082-5p, mmu-miR-3083-5p, mmu-miR-3085-3p, mmu-miR-3087-3p, mmu-miR-3089-5p, mmu-miR-3097-3p, mmu-miR-30e-5p, mmu-miR-3102-3p, mmu-miR-3106-5p, mmu-miR-3108-5p, mmu-miR-3112-5p, mmu-miR-322-5p, mmu-miR-324-3p, mmu-miR-329-3p, mmu-miR-33-5p, mmu-miR-335-3p, mmu-miR-338-3p, mmu-miR-339-3p, mmu-miR-339-5p,
mmu-miR-340-5p, mmu-miR-343, mmu-miR-344-3p, mmu-miR-344d-3p, mmu-miR-344e-3p, mmu-miR-344f-5p, mmu-miR-344g-3p, mmu-miR-3470b, mmu-miR-3473a, mmu-miR-3473b, mmu-miR-3473c, mmu-miR-34a-5p, mmu-miR-34b-5p, mmu-miR-3572-3p, mmu-miR-362-3p, mmu-miR-362-5p, mmu-miR-363-5p, mmu-miR-370-3p, mmu-miR-376b-3p, mmu-miR-376c-3p, mmu-miR-377-3p, mmu-miR-383-5p, mmu-miR-3971, mmu-miR-410-3p, mmu-miR-425-5p,
mmu-miR-431-5p, mmu-miR-432, mmu-miR-450b-5p, mmu-miR-452-3p, mmu-miR-465a-5p, mmu-miR-465b-5p, mmu-miR-465c-5p, mmu-miR-466a-3p, mmu-miR-466b-3p, mmu-miR-466c-3p, mmu-miR-466d-3p, mmu-miR-466e-3p, mmu-miR-466f-3p, mmu-miR-466i-3p, mmu-miR-466l-3p, mmu-miR-466m-3p, mmu-miR-466o-3p, mmu-miR-466p-3p, mmu-miR-466q, mmu-miR-467f, mmu-miR-467g, mmu-miR-495-3p, mmu-miR-497a-5p, mmu-miR-503-5p, mmu-miR-509-3p,
mmu-miR-5098, mmu-miR-5101, mmu-miR-5107-5p, mmu-miR-5108, mmu-miR-5113, mmu-miR-5120, mmu-miR-5135, mmu-miR-539-5p, mmu-miR-541-5p, mmu-miR-544-5p, mmu-miR-546, mmu-miR-590-3p, mmu-miR-615-5p, mmu-miR-665-3p, mmu-miR-668-3p, mmu-miR-669c-3p, mmu-miR-669d-5p, mmu-miR-669e-5p, mmu-miR-669f-3p, mmu-miR-669g, mmu-miR-669h-3p, mmu-miR-669k-3p, mmu-miR-672-5p, mmu-miR-677-5p, mmu-miR-679-3p,
mmu-miR-694, mmu-miR-706, mmu-miR-709, mmu-miR-712-5p, mmu-miR-717, mmu-miR-741-3p, mmu-miR-742-3p, mmu-miR-743a-3p, mmu-miR-743b-3p, mmu-miR-743b-5p, mmu-miR-758-3p, mmu-miR-759, mmu-miR-760-5p, mmu-miR-761, mmu-miR-7b-5p, mmu-miR-802-5p, mmu-miR-804, mmu-miR-871-5p, mmu-miR-873a-5p, mmu-miR-875-5p, mmu-miR-876-5p, mmu-miR-882, mmu-miR-9-5p

microRNA set: ribonucleoprotein complex (GO:1990904)
